cellular response to osmotic stress
Dictyostelium discoideum, Gene Ontology annotations

Any process that results in a change in state or activity of a cell (in terms of movement, secretion, enzyme production, gene expression, etc.) as a result of a stimulus indicating an increase or decrease in the concentration of solutes outside the organism or cell.

Identifier: GO:0071470
Synonyms: cellular osmotic response; cellular osmotic stress response
Parent terms: is a response to osmotic stress; is a cellular response to chemical stress; is a cellular response to abiotic stimulus
Child terms with annotated genes: osmosensory signaling pathway (4); cellular hyperosmotic response (2); cellular hypotonic response (10)
Aspect: biological process
Evidence codes: IMP mutant phenotype

Genes annotated directly (2):
- acgA (adenylate cyclase): involved in, IMP PMID:8798577
- sec1 (Sec1-like family protein): acts upstream of or within, IMP PMID:20807800

Further genes annotated to more specific terms (14):
adcA, cnrF, DDB_G0274805, dhkJ, dokA, dymB, p2xA, p2xB, p2xC, p2xD, p2xE, rab11A, sodC, xacA
